Sorting and assembly machinery complex subunits (SAM)
Drosophila melanogaster, FlyBase gene groups

Identifier: FBgg0001906
Parent terms: subgroup of Mitochondrial protein transport system (MPT); subgroup of Mitochondrial intermembrane space bridging complex subunits (MIB)

Members (4):
- CG5662 (uncharacterized protein)
- CG7639 (uncharacterized protein)
- CG9393 (uncharacterized protein)
- CG8004 (uncharacterized protein)
